GO term: 18S rRNA cytidine N-acetyltransferase activity
Species: Caenorhabditis elegans
Database: Gene Ontology annotations
Description: Catalysis of the reaction: a cytidine in 18S rRNA + acetyl-CoA + ATP + H2O = an N(4)-acetylcytidine in 18S rRNA + ADP + phosphate + CoA + H+.
Identifier: GO:1990883
Parent terms: is a N-acetyltransferase activity; is a catalytic activity, acting on a rRNA
Aspect: molecular function
Evidence codes: IBA biological aspect of ancestor; IEA electronic annotation

Genes annotated directly (1):
- nath-10 (RNA cytidine acetyltransferase): enables, IBA; IEA
